plasmid partitioning
Saccharomyces cerevisiae S288C, Gene Ontology annotations

Any process in which plasmids are segregated or distributed into daughter cells upon cell division.

Identifier: GO:0030541
Parent terms: is a plasmid maintenance
Child terms with annotated genes: 2-micrometer plasmid partitioning (6)
Aspect: biological process
Evidence codes: IDA direct assay; IEA electronic annotation; IMP mutant phenotype

Genes annotated directly (3):
- SNM1 (Snm1p): involved in, IMP PMID:10523674
- REP1: involved in, IEA
- RAF1: involved in, IDA PMID:28472368

Further genes annotated to more specific terms (5):
KIP1 BIK1 REP2 CSE4 BIM1
